# positive regulation of type B pancreatic cell development

Organism: Macaca mulatta
Source: Gene Ontology annotations
Aspect: biological process
Evidence codes: IEA electronic annotation

Any process that activates or increases the frequency, rate or extent of pancreatic B cell development.

Genes annotated directly (1):
- RFX3 (regulatory factor X3): involved in, IEA

Identifier: GO:2000078
Synonyms: positive regulation of pancreatic B cell development; positive regulation of pancreatic beta cell development
Parent terms: is a positive regulation of cell development; is a positive regulation of epithelial cell differentiation; is a positive regulation of multicellular organismal process; is a regulation of type B pancreatic cell development
Regulates: positively regulates type B pancreatic cell development
